Hemoglobin E disease
Homo sapiens, Enrichr library Rare Diseases GeneRIF ARCHS4 Predictions

Set type: genes associated with a disease
Resource: https://www.ncbi.nlm.nih.gov/gene/about-generif

Genes (200):
ABCA7, ABCB10, ABTB1, AC018755.18, ACSM5, ADGRG3, ADH1A, AFM, AGXT, AHSP, AKR1C4, ALAD, ANGPTL3, ANK1, APOBR, ARG1, ARRB2, BCL2L1, BLVRB, BMP2K, C11orf21, C4BPA, C8A, C8B, C9,
CA1, CAT, CCND3, CEACAM3, CFP, CPB2, CR1L, CTC-756D1.1, CXCR1, CYP2A6, CYP2C8, CYP2C9, CYP4F3, CYP8B1, DEFA1, DEFA4, DMTN, DOK3, E2F2, EHBP1L1, EIF2AK1, EPB42, EPOR, ERFE, ERMAP,
ESPN, F9, FAM117A, FAM157A, FAM178B, FBXO7, FECH, FERMT3, FHDC1, FKBP8, FLOT2, FOXO4, FPR1, FRAT1, GATA1, GFI1B, GMPR, GPSM3, GRK6, GYPA, GYPB, GYPC, GYPE, HAO1, HBA1,
HBA2, HBB, HBBP1, HBD, HBG1, HBG2, HBM, HBQ1, HBZ, HEMGN, HMBS, HP, HPR, HPS1, HSD17B11, HSD17B6, ICAM3, IFIT1B, IFITM2, ITIH1, ITIH4, KCNH2, KEL, KLF1, KNG1,
LILRA2, LPIN2, LRG1, LYL1, MAN2A2, MAP2K3, MAT1A, MBL2, MED25, MIMS2, MMP25, MPP1, MSRB1, MTND4P20, MYO1F, NADK, NATD1, NCF1, NCF1B, NCF4, NCOA4, NFAM1, NFE2, NUDT4, NUDT4B,
NUDT4P2, OR2W3, ORM2, OSBP2, PADI4, PAH, PGLYRP1, PHOSPHO1, PIGQ, PIM1, PKLR, PLG, R3HDM4, RAB3IL1, RANBP10, RASGRP4, RBM38, RGS14, RHAG, RHCE, RHOG, RILP, RIPOR3, RNF10, RNF123,
RP4-608O15.3, SAA4, SERPINC1, SIGLEC5, SLC22A1, SLC25A37, SLC25A39, SLC25A47, SLC2A2, SLC38A5, SLC4A1, SLCO1B1, SLFN14, SMAP2, SMIM1, SPN, SPTA1, SPTB, STAT5B, STK11, STK40, STOM, STRADB, STXBP2, TAL1,
TALDO1, TANGO2, TESC, TFR2, TFRC, TLCD4, TMCC2, TMEM86B, TNFRSF10C, TREML2, TRIM10, TSPO2, UBAC1, UBXN6, UGT1A4, UGT2B7, UNC13D, UROD, VASP, VSIR, WAS, XK, XPO7, YPEL3, YPEL4
